# LHX1 (LIM homeobox 1)

Organism: Homo sapiens
Source: ChEA3 tissue library, muscle
Content: genes co-expressed with the factor in samples of this tissue

Co-expressed genes (300):
NEFL, GAD1, C2orf72, FOXA3, F12, EFNA3, KISS1R, RCOR2, BARX1, ISM2, NMB, KCNN1, DSG2, ADCY8, DDX41, EPOP, RAB6B, CYP26A1, RAP1GAP, DISP3, PRKCZ, MPP2, SYNGR3, LRRN4, JPH3,
GABRD, CAMSAP3, PHF21B, SEMA4B, ENO2, DHRS13, HMX1, ABCG4, RPS6KA1, SLC2A1, TUBB2B, NYAP1, EFNA2, P3H2, LSR, MELTF, MAST1, PLPPR5, CSPG5, ENO1, ESPN, FOXP4, PTPRN, MTFP1, F2RL1,
KCNK13, SERPINB9, ABCA3, NALF2, KIF5C, KIF1A, GPR50, EPO, EFNA4, HK2P1, FAM89A, CCKBR, UNC5A, CBLN1, DPYSL4, RASSF7, HILPDA, RAC3, TTBK1, GPR27, CD164L2, ELFN1, HIC2, SCAMP5, INHA,
ZIC3, ETNK2, HBQ1, AGBL5, FAM241B, NCKIPSD, CELSR3, ADD2, PFKP, CYP1A1, CDC42BPG, MAP3K9, GLS2, CHMP4C, PDXP, PGK1, DUSP9, CASKIN1, GDF2, DLL3, BEND4, TLE6, C1orf226, PRSS16, LIN28B,
SLC25A5, SINHCAF, UPP1, MAD2L2, SLC12A7, RP11-380I10.3, SP6, RAB20, ENTREP2, SEPTIN3, BSG, SERPINH1P1, ARID3B, WWC1, ARHGDIG, PSAPL1, CPOX, SH3GL2, CIB2, SULT4A1, GRIN3B, PTH2, PITPNM1, TOMM20, SALL4,
GAL, KCNMB4, CPVL, ATP6AP1, ZCCHC12, NACAD, NHLH2, KIF26A, CXCR4, HK1, AL034550.1, PNOC, FAM131C, DIPK1B, RHBDF1P1, RRM2P3, DSC2, CACHD1, LYN, HTR1E, KCNQ2, APLP1, TSEN54, CA8, SNCB,
SMIM45, LTB, PPP1R13L, PLPPR3, KCNJ4, SHISA8, FBL, KRT8P8, NUDT10, VANGL2, MCHR1, CCNJL, ATP1A3, RPP25, THOC3, TGIF2, DPP3P1, TMEM9, INA, SALL3, APBA2, DLK2, KRT8P36, SHROOM2, BEX5,
CADM4, SALL1, MMP15, PFKFB4, CMTM4, BHLHE23, CBX2, SFXN1, JPT2, MSANTD3-TMEFF1, PACC1, GUCA1A, DUSP15, CCT4, ZNF74, BRSK2, EPHB3, TSPAN6, KLHL4, PRR35, KCNC3, HDAC3, WDR54, TRIM71, RELL2,
ELSPBP1, ADGRG6, ALOX15, VPS37D, SEPTIN6, RP11-524L6.2, RIMKLA, TMC6, SHC2, KDM5B, SSC4D, NT5C3B, YDJC, CHRNA3, PRTG, HMGN1P35, TUBB2A, BRSK1, PRDM13, JAKMIP1, PDK3, NR5A1, UNC119, PAFAH1B3, EPHA2,
TMEM132A, TM6SF2, LRRC3, CKMT1A, REEP2, VSIG10L, PRPSAP2, E2F5, BEX2, LRFN1, NDRG1, TMEFF1, SMARCC1, SDK2, PIGS, ZNF48, FBXO2, PGAM1, NUP210, HOXD11, MDGA2, GPI, GABRB1, ARHGAP45, CACNA1B,
LHX8, FAM169A, GALE, CACNA1I, AC111200.7, TNFRSF21, HAGHL, NPTXR, CELSR1, PRMT2IP, KRT19, USP11, LRRC73, FBXO41, ZIC2, LLGL2, PCDHGB6, CTD-2501O3.2, PABIR2, CITED1, RPS4X, PPFIA3, BTF3L4P1, LARS2, GRIN2D,
GPR63, AF131215.1, FAM234B, ASIC2, TMEM151B, NIPSNAP1, SALL2, RP11-615I2.3, HOXB8, SPINT2, CDX2, DLG4, PHF24, NMU, CLTRN, FGF11, PKLR, FOXI3, PLAC1, PHB1P10, HNRNPA1, TUBB4A, ADAMTS3, CBARP, FNDC10
